Organism: Homo sapiens
Source: Harmonizome dataset PhosphoSitePlus Substrates of Kinases
Set type: kinase
Association: substrate-kinase associations from low-throughput or high-throughput phosphoproteomics data
Measurement: association by data aggregation

Genes (4):
CEACAM1, PIK3R1, RPS6KB1, TPM1

Set: PIK3CA
phosphatidylinositol-4,5-bisphosphate 3-kinase, catalytic subunit alpha. Phosphatidylinositol 3-kinase is composed of an 85 kDa regulatory subunit and a 110 kDa catalytic subunit. The protein encoded by this gene represents the catalytic subunit, which uses ATP to phosphorylate PtdIns, PtdIns4P and PtdIns(4,5)P2. This gene has been found to be oncogenic and has been implicated in cervical cancers. [provided by RefSeq, Jul 2008] (NCBI Entrez Gene Database, 5290)
Link: http://www.ncbi.nlm.nih.gov/gene/5290
